GO term: positive regulation of translational initiation in response to starvation
Species: Rattus norvegicus
Database: Gene Ontology annotations
Description: Any process that activates or increases the frequency, rate or extent of translation initiation, as a result of deprivation of nourishment.
Identifier: GO:0071264
Synonyms: positive regulation of translational initiation in response to nutrient starvation; up regulation of translation initiation in response to starvation; up-regulation of translation initiation in response to starvation; upregulation of translation initiation in response to starvation
Parent terms: is a positive regulation of translation in response to stress; is a positive regulation of translational initiation in response to stress; is a regulation of translational initiation in response to starvation
Aspect: biological process
Evidence codes: ISO sequence orthology; ISS sequence or structural similarity

Genes annotated directly (1):
- Eif2ak4 (eukaryotic translation initiation factor 2 alpha kinase 4): involved in, ISS; ISO
